Gene list: Fetal Development-L2-Cerebrum-Excitatory Neurons
Species: Homo sapiens
Database: Enrichr library Azimuth 2023
Set type: marker genes of a cell type
Resource: https://azimuth.hubmapconsortium.org/

Genes (9):
DLGAP1, LRRC7, NRXN1, SOX5, TMEM108, ROBO2, NKAIN2, PTPRD, GPM6A
